cellular response to glucagon stimulus
Homo sapiens, Gene Ontology annotations

Any process that results in a change in state or activity of a cell (in terms of movement, secretion, enzyme production, gene expression, etc.) as a result of a glucagon stimulus.

Identifier: GO:0071377
Parent terms: is a response to glucagon; is a cellular response to peptide hormone stimulus
Aspect: biological process
Evidence codes: IDA direct assay; IEA electronic annotation; ISS sequence or structural similarity; TAS traceable author statement

Genes annotated directly (5):
- GCGR (glucagon receptor): involved in, IDA PMID:9287038; TAS; IEA
- GNAS (GNAS complex locus): involved in, TAS
- ADCY9 (adenylate cyclase 9): involved in, TAS
- ADCY8 (adenylate cyclase 8): involved in, TAS; ISS
- ADCY3 (adenylate cyclase 3): involved in, TAS

Genes annotated directly: involved in, TAS; IEA (10):
ADCY1, ADCY2, ADCY4, ADCY5, ADCY6, ADCY7, PRKAR1A, PRKAR1B, PRKAR2A, PRKAR2B

Genes annotated directly: involved in, IEA (7):
GCG, GOT1, ASS1, CPS1, GLP1R, GLP2R, PRKACA
